Organism: Homo sapiens
Source: Harmonizome dataset GeneSigDB Published Gene Signatures
Set type: PubMedID
Association: gene-PubMedID associations by PubMedID of publication reporting gene signature
Measurement: association by data aggregation

Genes (42):
- ACP5 (acid phosphatase 5, tartrate resistant)
- APOC1 (apolipoprotein C1)
- CCN3 (cellular communication network factor 3)
- CD200 (CD200 molecule)
- CD68 (CD68 molecule)
- CHI3L1 (chitinase 3 like 1)
- CLEC4A (C-type lectin domain family 4 member A)
- CMIP (c-Maf inducing protein)
- CSF2RB (colony stimulating factor 2 receptor subunit beta)
- CSF2RBP1 (CSF2RB pseudogene 1)
- CSTB (cystatin B)
- CTSD (cathepsin D)
- CTSK (cathepsin K)
- CTSS (cathepsin S)
- CTSZ (cathepsin Z)
- EPHB6 (EPH receptor B6)
- F7 (coagulation factor VII)
- GFRA2 (GDNF family receptor alpha 2)
- IQGAP1 (IQ motif containing GTPase activating protein 1)
- ITGAX (integrin subunit alpha X)
- ITIH4 (inter-alpha-trypsin inhibitor heavy chain 4)
- LAPTM5 (lysosomal protein transmembrane 5)
- LCN2 (lipocalin 2)
- LPL (lipoprotein lipase)
- LRG1 (leucine rich alpha-2-glycoprotein 1)
- LY75 (lymphocyte antigen 75)
- LYZ (lysozyme)
- MPEG1 (macrophage expressed 1)
- MYO7A (myosin VIIA)
- PGRMC1 (progesterone receptor membrane component 1)
- PLD3 (phospholipase D family member 3)
- PLET1 (placenta expressed transcript 1)
- PTGS1 (prostaglandin-endoperoxide synthase 1)
- SAT1 (spermidine/spermine N1-acetyltransferase 1)
- SCARB2 (scavenger receptor class B member 2)
- SCD (stearoyl-CoA desaturase)
- SERPINA10 (serpin family A member 10)
- SIRPA (signal regulatory protein alpha)
- SMO (smoothened, frizzled class receptor)
- SOCS3 (suppressor of cytokine signaling 3)
- SPP1 (secreted phosphoprotein 1)
- WDR81 (WD repeat domain 81)

Gene list: 18172294-Table1
Study: PMID:18172294
Link: http://genesigdb.org/genesigdb/signaturedetail.jsp?signatureId=18172294-Table1
